Organism: Drosophila melanogaster
Source: Alliance of Genome Resources curated wild-type expression

Genes expressed here (3):
- so (sine oculis): (embryonic stage 11, in situ reporter) PMID:18089014; (embryonic stage 12, in situ reporter) PMID:18089014
- svp (seven up): (embryonic stage 11, RNA in situ) PMID:18089014
- tll (tailless): (embryonic stage 11, in situ reporter) PMID:12835380; (embryonic stage 10, in situ reporter) PMID:12835380

Structure: Ppd18 neuroblast
Neuroblast 18 of the dorsal posterior protocerebrum.
Identifier: FBbt:00005944
Parent terms: is a dorsal posterior protocerebral neuroblast
